solute:sodium symporter activity
Danio rerio, Gene Ontology annotations

Enables the transfer of a solute or solutes from one side of a membrane to the other according to the reaction: solute(out) + Na+(out) = solute(in) + Na+(in).

Identifier: GO:0015370
Parent terms: is a sodium ion transmembrane transporter activity; is a solute:monoatomic cation symporter activity
Child terms with annotated genes: amino acid:sodium symporter activity (17); choline:sodium symporter activity (1); organic acid:sodium symporter activity (24); myo-inositol:sodium symporter activity (2); D-glucose:sodium symporter activity (1); sodium:phosphate symporter activity (8); sodium:bicarbonate symporter activity (3); sodium-dependent multivitamin transmembrane transporter activity (1); potassium:sodium symporter activity (5); monoatomic anion:sodium symporter activity (18); sodium:sulfate symporter activity (1); lysophospholipid:sodium symporter activity (2)
Aspect: molecular function
Evidence codes: IEA electronic annotation

Genes annotated directly: enables, IEA (6):
- slc13a1 (solute carrier family 13 member 1)
- slc13a4 (solute carrier family 13 member 4)
- slc13a5a (solute carrier family 13 member 5a)
- slc13a5b (solute carrier family 13 member 5b)
- slc5a10 (solute carrier family 5 member 10)
- slc5a9 (solute carrier family 5 member 9)

Further genes annotated to more specific terms (50):
mfsd2aa, mfsd2ab, si:ch211-117c9.5, si:ch211-132b12.2, si:ch211-132b12.3, si:ch211-132b12.6, si:ch211-283g2.1, slc10a1, slc10a4, slc12a1, slc12a10.2, slc12a10.3, slc12a2, slc12a3, slc17a6a, slc17a6b, slc17a8, slc18a2, slc1a2b, slc1a6, slc20a1a, slc20a1b, slc23a1, slc23a2, slc34a1a,
slc34a1b, slc34a2b, slc38a2, slc38a7, slc4a4a, slc4a4b, slc4a7, slc5a12, slc5a3a, slc5a3b, slc5a5, slc5a6a, slc5a7b, slc5a8l, slc60a2b, slc6a14, slc6a15, slc6a1a, slc6a1l, slc6a2, slc6a22.1, slc6a6a, slc6a6b, slc6a8, zgc:158427
